Organism: Homo sapiens
Source: Harmonizome dataset GeneRIF Biological Term Annotations
Set type: biological term
Association: gene-biological term associations from literature-supported statements describing functions of genes
Measurement: association by literature curation

Genes (97):
- ABAT (4-aminobutyrate aminotransferase)
- ACE (angiotensin I converting enzyme)
- ADIPOQ (adiponectin, C1Q and collagen domain containing)
- ALOX15 (arachidonate 15-lipoxygenase)
- BIRC5 (baculoviral IAP repeat containing 5)
- CALCA (calcitonin related polypeptide alpha)
- CCL2 (C-C motif chemokine ligand 2)
- CCL26 (C-C motif chemokine ligand 26)
- CCL5 (C-C motif chemokine ligand 5)
- CCN1 (cellular communication network factor 1)
- CDH1 (cadherin 1)
- CDKN2A (cyclin dependent kinase inhibitor 2A)
- CDX2 (caudal type homeobox 2)
- COL3A1 (collagen type III alpha 1 chain)
- CRP (C-reactive protein)
- CTNNBIP1 (catenin beta interacting protein 1)
- CTSW (cathepsin W)
- CXCL8 (C-X-C motif chemokine ligand 8)
- CXCR1 (C-X-C motif chemokine receptor 1)
- CXCR2 (C-X-C motif chemokine receptor 2)
- CYP2C19 (cytochrome P450 family 2 subfamily C member 19)
- DKK1 (dickkopf Wnt signaling pathway inhibitor 1)
- DSG1 (desmoglein 1)
- DSG2 (desmoglein 2)
- EDN1 (endothelin 1)
- EDNRA (endothelin receptor type A)
- EDNRB (endothelin receptor type B)
- EGF (epidermal growth factor)
- ERCC2 (ERCC excision repair 2, TFIIH core complex helicase subunit)
- F2RL1 (F2R like trypsin receptor 1)
- FOXC2 (forkhead box C2)
- FOXP3 (forkhead box P3)
- GAST (gastrin)
- GNB3 (G protein subunit beta 3)
- GSTM1 (glutathione S-transferase mu 1)
- GSTP1 (glutathione S-transferase pi 1)
- GSTT1 (glutathione S-transferase theta 1)
- GUCY2C (guanylate cyclase 2C)
- IFNG (interferon gamma)
- IFNGR1 (interferon gamma receptor 1)
- IL18 (interleukin 18)
- IL19 (interleukin 19)
- IL1B (interleukin 1 beta)
- IL20 (interleukin 20)
- IL36RN (interleukin 36 receptor antagonist)
- IL4 (interleukin 4)
- IL4R (interleukin 4 receptor)
- IL6 (interleukin 6)
- JUP (junction plakoglobin)
- KLK1 (kallikrein 1)
- MAPK1 (mitogen-activated protein kinase 1)
- MCAM (melanoma cell adhesion molecule)
- MDM2 (MDM2 proto-oncogene)
- MGMT (O-6-methylguanine-DNA methyltransferase)
- MLN (motilin)
- MMP9 (matrix metallopeptidase 9)
- MTHFR (methylenetetrahydrofolate reductase)
- MUC12 (mucin 12, cell surface associated)
- MUC13 (mucin 13, cell surface associated)
- MUC15 (mucin 15, cell surface associated)
- MUC16 (mucin 16, cell surface associated)
- MUC17 (mucin 17, cell surface associated)
- MUC19 (mucin 19, oligomeric (gene/pseudogene))
- MUC2 (mucin 2, oligomeric mucus/gel-forming)
- MUC20 (mucin 20, cell surface associated)
- MUC3A (mucin 3A, cell surface associated)
- MUC4 (mucin 4, cell surface associated)
- MUC5B (mucin 5B, oligomeric mucus/gel-forming)
- MUC6 (mucin 6, oligomeric mucus/gel-forming (gene/pseudogene))
- MUC7 (mucin 7, secreted)
- MUC8 (mucin 8)
- NFKB1 (nuclear factor kappa B subunit 1)
- NOX5 (NADPH oxidase 5)
- NQO1 (NAD(P)H quinone dehydrogenase 1)
- NR1I2 (nuclear receptor subfamily 1 group I member 2)
- OGG1 (8-oxoguanine DNA glycosylase)
- OVGP1 (oviductal glycoprotein 1)
- PGA3 (pepsinogen A3)
- PGA5 (pepsinogen A5)
- PGC (progastricsin)
- PLCG2 (phospholipase C gamma 2)
- PTGS2 (prostaglandin-endoperoxide synthase 2)
- RET (ret proto-oncogene)
- ROBO2 (roundabout guidance receptor 2)
- SCNN1D (sodium channel epithelial 1 subunit delta)
- SPP1 (secreted phosphoprotein 1)
- TAC1 (tachykinin precursor 1)
- TGFB1 (transforming growth factor beta 1)
- TIMP1 (TIMP metallopeptidase inhibitor 1)
- TNF (tumor necrosis factor)
- TNXB (tenascin XB)
- TP53 (tumor protein p53)
- TRPV1 (transient receptor potential cation channel subfamily V member 1)
- UPK1B (uroplakin 1B)
- UPK3A (uroplakin 3A)
- VEGFA (vascular endothelial growth factor A)
- XRCC1 (X-ray repair cross complementing 1)

Set: reflux
